Organism: Homo sapiens
Source: Enrichr library BioPlex 2017
Set type: proteins that physically interact with the named protein or belong to its complex
Resource: http://bioplex.hms.harvard.edu/

Genes (88):
ABT1, BRIX1, C8orf33, CCDC137, CENPN, CENPU, DDX21, DDX24, DDX27, DDX31, DHX30, DKC1, EBNA1BP2, FCF1, FTSJ3, GLYR1, GNL2, GTPBP4, H1-1, ITGB3BP, LLPH, MAK16, NIP7, NLE1, NOL12,
NOP2, NOP53, NOP56, NSA2, NSD2, PAK1IP1, POP1, PPAN-P2RY11, PUM3, RBM28, RBM34, REPIN1, RPF1, RPF2, RPL10A, RPL11, RPL12, RPL13, RPL13A, RPL14, RPL15, RPL18, RPL18A, RPL26L1, RPL27,
RPL3, RPL30, RPL32, RPL35A, RPL36, RPL37A, RPL4, RPL5, RPL6, RPL7, RPL7A, RPL7L1, RPL8, RPLP0, RPLP1, RPLP2, RPS13, RPS3A, RPS6, RPS8, RRP8, RRS1, RSL24D1, STAU1, SURF6,
TENT4B, TRIM56, TTF1, ZC3HAV1, ZFP62, ZNF184, ZNF275, ZNF48, ZNF512, ZNF689, ZNF771, ZNF800, ZSCAN25

Gene set: CNBP
